GO term: regulation of p38MAPK cascade
Species: Saccharomyces cerevisiae S288C
Database: Gene Ontology annotations
Description: Any process that modulates the frequency, rate or extent of p38MAPK cascade.
Identifier: GO:1900744
Synonyms: regulation of p38 cascade; regulation of p38 MAPK cascade
Parent terms: is a regulation of MAPK cascade
Regulates: regulates p38MAPK cascade
Child terms with annotated genes: negative regulation of p38MAPK cascade (2)
Aspect: biological process
Evidence codes: IDA direct assay; IGI genetic interaction; IMP mutant phenotype

Genes annotated directly (1):
- SSK1 (mitogen-activated protein kinase kinase kinase SSK1): involved in, IMP (part of cellular hyperosmotic response; has input SSK22; has input SSK2) PMID:18573873; IDA (part of cellular hyperosmotic response; has input SSK2) PMID:9482735; IGI with SSK2 (part of cellular hyperosmotic response) PMID:9482735

Further genes annotated to more specific terms (2):
PTC3, PTC2
